Disease: methylmalonic acidemia and homocysteinemia cblX type
Species: Homo sapiens
Database: Rat Genome Database disease ontology annotations
Description: A methylmalonic acidemia characterized by onset in infancy of severely delayed psychomotor development, failure to thrive, intellectual disability, and intractable epilepsy that has material basis in hemizygous or homozygous mutation in the HCFC1 gene on chromosome Xq28.
Identifier: DOID:0111814
Synonyms: combined defect in adenosylcobalamin and methylcobalamin synthesis, type cblX; HCFC1-RELATED CONDITION; MAXCX; METHYLMALONIC ACIDEMIA WITH HOMOCYSTINURIA, TYPE CBLX; methylmalonic aciduria with homocystinuria, type cblX; MRX3
Parent terms: is a X-linked recessive disease; is a Methylmalonic Aciduria and Homocystinuria; is a X-Linked Intellectual Developmental Disorders
Evidence codes: EXP inferred from experiment; IAGP association of genotype and phenotype; ISS sequence or structural similarity

Genes annotated directly (1):
- HCFC1 (host cell factor C1): EXP from CTD; IAGP from ClinVar; IAGP from OMIM; 3 more
